MLLT10 (MLLT10 histone lysine methyltransferase DOT1L cofactor)
Homo sapiens, ChIP-Atlas target genes

Method: ChIP-seq peaks within 1 kb of the transcription start site, averaged over public experiments; at most 1,000 genes are listed

Genes ranked by mean peak score (92):
MTRNR2L2, MTRNR2L8, NPAS4, XKR7, IQSEC3, HTR5A, KMT5B, CELSR3, ILF2, RAB37, EPHA10, ALOXE3, GLRA1, MLLT3, METTL26, DPP9, TIA1, HSPA6, LUC7L2, FMC1-LUC7L2, FMC1, SMARCD2, JMJD1C, BRWD1, LTA4H,
KNL1, TXNIP, SACM1L, ZNF839, DEXI, CWC25, ASF1A, CFAP418, STXBP5, DOCK8, POLR3E, SLC35E2B, TRIAP1, SENP6, DCT, FBXO31, DHRS2, NCOA7, L1CAM, NFE2L2, CPLX2, RAB11A, POLG, PHIP, SLC35E2A,
SLC7A6OS, PRMT7, PBX3, SRSF2, PCNA, MFSD11, H4C12, SSNA1, ANAPC2, NDUFS7, REEP3, RMND5A, EGLN1, WDR74, TBL3, TCF12, MTF2, SCFD1, KCNN2, RPL5, MRPS18B, SCAF11, RBMX, SLX4IP, SATB1,
TTI2, NIPBL, ANKRD18B, WHR1, DXO, ADH5, WDR27, C6orf120, NDUFAF5, ESF1, SIRT4, DTD2, SOCS2, RFC1, MRPL44, TRA2B, RPL10A
